Organism: Mus musculus
Source: miEAA, GO Annotations indirect mature

microRNAs (19):
mmu-miR-466d-5p, mmu-miR-181a-5p, mmu-miR-466l-5p, mmu-miR-362-3p, mmu-miR-466f-3p, mmu-miR-466i-3p, mmu-miR-30e-5p, mmu-miR-328-3p, mmu-miR-7b-5p, mmu-miR-411-5p, mmu-miR-1930-5p, mmu-miR-466k, mmu-miR-425-5p, mmu-miR-297a-5p, mmu-miR-466i-5p, mmu-miR-1931, mmu-miR-329-3p, mmu-miR-34b-5p, mmu-miR-3113-5p

microRNA set: desensitization of G protein-coupled receptor signaling pathway (GO:0002029)
